Progressive pes cavus
Homo sapiens, DisGeNET, all sources

UMLS: C1846017
Class: Finding

Score 0.1 to 0.3 (9):
- CAV3 (caveolin 3)
- FHL1 (four and a half LIM domains 1)
- KIF5A (kinesin family member 5A)
- ALDH18A1 (aldehyde dehydrogenase 18 family member A1)
- RTN2 (reticulon 2)
- SLC33A1 (solute carrier family 33 member 1)
- WASHC5 (WASH complex subunit 5)
- ATP13A2 (ATPase cation transporting 13A2)
- CPT1C (carnitine palmitoyltransferase 1C)
